MRPS17 (Saccharomyces cerevisiae): relations recorded in curated interaction databases

MRPS17 interacts with CCR4 (BioGRID) [PMID 29158339]; COX20 (BioGRID) [PMID 27550809]; EHD3 (IntAct/BioGRID) [PMID 11805826, 16429126]; LNP1 (BioGRID) [PMID 22875988]; MRP1 (IntAct) [PMID 16429126, 16554755]; MRPS12 (IntAct/BioGRID) [PMID 16429126, 16554755]; MRPS16 (IntAct/BioGRID) [PMID 12392552, 16429126, 16554755]; MRPS28 (IntAct) [PMID 16429126, 16554755]; MRPS35 (IntAct) [PMID 12392552, 16429126, 16554755]; MRPS5 (IntAct) [PMID 16429126, 16554755]; MRPS9 (IntAct) [PMID 16429126, 16554755]; NAB2 (BioGRID) [PMID 19840948]; PSD2 (IntAct) [PMID 16429126]; PUS7 (IntAct) [PMID 16429126]; TAN1 (IntAct) [PMID 16429126].
MRPS17 is in a complex with EHD3 (IntAct) [PMID 14681455, 25609543, 28154081]; MRP1 (IntAct) [PMID 14681455, 25609543, 28154081]; MRPS12 (IntAct) [PMID 14681455, 25609543, 28154081]; MRPS16 (IntAct) [PMID 14681455, 25609543, 28154081]; MRPS28 (IntAct) [PMID 14681455, 25609543, 28154081]; MRPS35 (IntAct) [PMID 14681455, 25609543, 28154081]; MRPS5 (IntAct) [PMID 14681455, 25609543, 28154081]; MRPS9 (IntAct) [PMID 14681455, 25609543, 28154081].